Organism: Homo sapiens
Source: TISSUES (Jensen lab), knowledge channel; confidence from 1 to 5
Aspect: BrendaTissueOBO

Genes annotated directly: confidence 4, UniProtKB-RC (6):
KCNAB1 KCNH2 PTAFR SGCA TTN ZBTB16

Term: heart ventricle
A chamber of the heart which receives blood from a corresponding atrium and from which blood is forced into the arteries.
Identifier: BTO:0000862
Parent terms: part of heart
Child terms with annotated genes: left ventricle (1)
